# GO0016308 1 phosphatidylinositol 4 phosphate 5 kinase activity

Organism: Homo sapiens
Source: miEAA, miRWalk GO mature

microRNAs (24):
- hsa-miR-324-3p
- hsa-miR-615-3p
- hsa-miR-99b-5p
- hsa-miR-193b-3p
- hsa-miR-425-5p
- hsa-miR-1226-3p
- hsa-miR-328-3p
- hsa-miR-335-5p
- hsa-miR-101-3p
- hsa-miR-186-5p
- hsa-miR-122-5p
- hsa-miR-100-5p
- hsa-miR-26b-5p
- hsa-miR-215-5p
- hsa-miR-132-3p
- hsa-miR-222-3p
- hsa-miR-192-5p
- hsa-miR-32-5p
- hsa-miR-26a-5p
- hsa-miR-320a-3p
- hsa-miR-30b-5p
- hsa-miR-16-5p
- hsa-miR-769-3p
- hsa-miR-744-5p
